# cholesterol transfer activity

Organism: Xenopus laevis
Source: Gene Ontology annotations
Aspect: molecular function
Evidence codes: IEA electronic annotation; ISS sequence or structural similarity

Removes cholesterol from a membrane or a monolayer lipid particle, transports it through the aqueous phase while protected in a hydrophobic pocket, and brings it to an acceptor membrane or lipid particle.

Genes annotated directly (1):
- star.L (steroidogenic acute regulatory protein L homeolog): enables, IEA; ISS

Genes annotated directly: enables, IEA (4):
cetp.L, star.S, stard3.L, stard3.S

Identifier: GO:0120020
Synonyms: cholesterol carrier activity
Parent terms: is a sterol transfer activity
